Organism: Canis lupus familiaris
Source: Gene Ontology annotations
Aspect: biological process
Evidence codes: IBA biological aspect of ancestor; IEA electronic annotation

Genes annotated directly (2):
- CARS1: involved in, IEA; IBA
- CARS2: involved in, IEA; IBA

GO term: cysteinyl-tRNA aminoacylation
The process of coupling L-cysteine to cysteinyl-tRNA, catalyzed by cysteinyl-tRNA synthetase. A cysteinyl-tRNA synthetase is a class-I synthetase. The activated amino acid is transferred to the 2'-OH group of a cysteine-accepting tRNA. The 2'-O-aminoacyl-tRNA will ultimately migrate to the 3' position via transesterification.
Identifier: GO:0006423
Parent terms: is a tRNA aminoacylation for protein translation
